Organism: Schizosaccharomyces pombe
Source: PomBase single-locus phenotype annotations

Genes whose perturbation gives this phenotype (1):
- rpb1 (DNA-directed RNA polymerase II subunit Rpb1): rpb1-N494D (amino_acid_mutation, Not assayed or wild type, Chromatin immunoprecipitation experiment) PMID:32499400

Phenotype: abnormal distribution of RNA polymerase II C-terminal domain residue phosphorylation during vegetative growth
A cellular process phenotype observed in the vegetative growth phase of the life cycle in which the phosphorylation of residues within one or more copies of the heptapeptide repeat (YSPTSPS) of the C-terminal domain of RNA polymerase II is abnormal, resulting in an abnormal distribution of RNA polymerase II molecules with different C-terminal domain residue phosphorylation patterns.
Identifier: FYPO:0007411
Parent terms: is a abnormal RNA polymerase II C-terminal domain phosphorylation
